Organism: Homo sapiens
Source: ChEA3 tissue library, lymphatic
Content: genes co-expressed with the factor in samples of this tissue

Co-expressed genes (300):
PHC3 CEP350 BRD10 PRRC2C JMJD1C SETD2 ASH1L NIPBL ALMS1 BOD1L1 TUT4 USF3 PHF3 KANSL1 USP34 CHD2 MED13 MYCBP2 CNTRL TET2 SCAF8 ZNF506 RNF169 NSD1 ZNF233
RSF1 POU2F1 SCAF11 TNRC6B VPS13B ICE1 KMT2A ZNF253 ELK4 C12orf42 ANKRD17 ZNF585A GRK3 TRIM38 SIN3A MBD5 EP300 ZNF708 HIVEP1 ZNF737 SMG1 ZNF585B KDM5A RFX7 KMT2C
CHD7 KMT2E KAT6A ZNF141 NIN ZNF493 ZNF430 RESF1 MGA DOCK11 ZNF626 LNPEP BRWD3 ZNF37A TCEANC2 DMXL1 RC3H1 AGO3 ARID1A WAPL EMSY KDM4C AC002400.1 FAM13B PCF11
SP1 DDX6 SMCHD1 NCOA3 HELB RP11-201O14.1 ZNF8 ZNF264 ZNF107 SPG11 ARID1B RBM33 FAM117B CREBBP FBXL20 EIF4EP1 BACH2 PRDM2 ZBTB24 ATF7IP CHD9 ZNF782 CHD6 EPC2 ZNF407
ZNF236 C4orf36 COL19A1 ANKRD12 SERTAD2 MARF1 USP24 GATAD2B ZSCAN30 ZNF621 TLK2 NUP153 REL RP11-534L6.3 CENPC ZCCHC2 SSH2 TMEM131 TMEM131L MAP3K1 TMEM182 HMGN1P2 DENND4A ZNF852 HTN3
RHBDD1 CDK12 SETX ZNF675 RP11-274B21.1 RAB30 FRYL RPAP2 CNOT1 CTD-2245F17.3 ZNF318 BCL2 ATP9B CYB5R5 CEP97 OLA1P3 MED1 UBXN7 RBM28 AKAP9 STRBP ZSCAN12 PHIP LRCH3 FLACC1
RP11-102M11.1 UTY ZNF134 PBRM1 GVINP1 VPS13C DOP1A ST6GAL1 ADAMTSL3 BIRC6 ITSN2 ANKRD44 ATXN7L1 ELF1 AFF3 PDE6A KDM3B ZNF510 SP100 UBR5 SPEN SETD5 ZNF43 CHD8 LINC02898
VPS13D REST FOXP1 ARID4B ZNF800 PRKCE CEP135 ADNP PIK3C3 MDM4 HMGB1P7 MARCHF1 NCOA1 RP11-397P13.6 BLOC1S6 SIDT1 MYO9A ATP2B1 SON STAG1 JARID2 ZNF527 NSD3 DDX18 NOPCHAP1
ARL10 YES1P1 ATRX TRIP11 PCDHA4 ZNF398 TBC1D5 RP11-256K9.1 PDE7A ASXL2 MGAT5 RP11-627K11.3 ZNF793 BBX PIAS1 ELF2 WDPCP VCPIP1 ZBTB20 ZNF652 XRN1 RP11-539G18.1 RP11-307A17.2 MIPOL1 RP11-568G11.4
SMAD2 ZNF37BP FRK INO80D PRR14L ZFC3H1 ZNF678 CTC-281F24.3 ESCO1 LPAR5 CTB-133G6.1 ZNF594 BTLA MDN1 KAT6B NRDE2 NCOR1 ZHX2 PIKFYVE CYSLTR1 CLASP1 WAC ANKHD1 RAB3IP RP11-391L3.5
ESR2 GLYATL1B MYLK3 RREB1 RP11-144O23.22 ZNF33A CDK13 BRWD1 NPAT ZNF609 RP11-480N24.4 UGT8 SHOC2 RAB21 KIAA1328 CCNL2P1 ZNF814 TAS2R3 SHPRH BAZ2A ZNF827 FAM228B TLR6 VWA8 FCMR
SOD2 TASOR PCM1 ARID2 BRAF ZBTB37 P2RY10 FAM241A FCHSD2 SMARCC1 ARFGEF1 STX7 TLR1 MPV17L ATM BICRAL ZNF480 RP11-470B22.1 WDR33 SFT2D2 BAZ1A CTD-2207O23.3 TCF20 RP11-950K24.2 ZNF329

Transcription factor: BPTF (bromodomain PHD finger transcription factor)
